Gene list: LRRC14
Species: Homo sapiens
Database: Harmonizome dataset Pathway Commons Protein-Protein Interactions
Description: leucine rich repeat containing 14. This gene encodes a leucine-rich repeat-containing protein. Alternate splicing results in multiple transcript variants. [provided by RefSeq, Dec 2012] (NCBI Entrez Gene Database, 9684)
Link: http://www.ncbi.nlm.nih.gov/gene/9684
Set type: interacting protein
Association: protein-protein associations from low-throughput or high-throughput protein-protein interaction data
Measurement: association by data aggregation

Genes (58):
- DTL (denticleless E3 ubiquitin protein ligase adapter)
- RBX1 (ring-box 1)
- CUL4A (cullin 4A)
- COPS8 (COP9 signalosome subunit 8)
- NEDD8 (NEDD8 ubiquitin like modifier)
- DCAF4 (DDB1 and CUL4 associated factor 4)
- KLHL13 (kelch like family member 13)
- UCHL3 (ubiquitin C-terminal hydrolase L3)
- CLPB (ClpB family mitochondrial disaggregase)
- KLHL42 (kelch like family member 42)
- CUL1 (cullin 1)
- GPS1 (G protein pathway suppressor 1)
- KLHL20 (kelch like family member 20)
- KLHL9 (kelch like family member 9)
- CRBN (cereblon)
- KLHL22 (kelch like family member 22)
- BTBD1 (BTB domain containing 1)
- KCTD3 (potassium channel tetramerization domain containing 3)
- DDA1 (DET1 and DDB1 associated 1)
- COPS5 (COP9 signalosome subunit 5)
- SKP2 (S-phase kinase associated protein 2)
- ZYG11B (zyg-11 family member B, cell cycle regulator)
- FBXW9 (F-box and WD repeat domain containing 9)
- COPS7B (COP9 signalosome subunit 7B)
- COPS3 (COP9 signalosome subunit 3)
- DCAF11 (DDB1 and CUL4 associated factor 11)
- FBXO7 (F-box protein 7)
- ERCC8 (ERCC excision repair 8, CSA ubiquitin ligase complex subunit)
- FBXO44 (F-box protein 44)
- SHKBP1 (SH3KBP1 binding protein 1)
- COPS2 (COP9 signalosome subunit 2)
- COPS7A (COP9 signalosome subunit 7A)
- KLHL15 (kelch like family member 15)
- KLHL8 (kelch like family member 8)
- COPS6 (COP9 signalosome subunit 6)
- BTBD9 (BTB domain containing 9)
- ELOB (elongin B)
- KLHL18 (kelch like family member 18)
- ELOC (elongin C)
- CKS1B (CDC28 protein kinase regulatory subunit 1B)
- DCAF1 (DDB1 and CUL4 associated factor 1)
- COPS9 (COP9 signalosome subunit 9)
- BTBD2 (BTB domain containing 2)
- LRR1 (leucine rich repeat protein 1)
- NRF1 (nuclear respiratory factor 1)
- CUL2 (cullin 2)
- TOR1AIP2 (torsin 1A interacting protein 2)
- CUL3 (cullin 3)
- FBXO17 (F-box protein 17)
- COPS4 (COP9 signalosome subunit 4)
- CUL5 (cullin 5)
- FBXO22 (F-box protein 22)
- FBXO11 (F-box protein 11)
- UBC (ubiquitin C)
- DDB2 (damage specific DNA binding protein 2)
- CUL4B (cullin 4B)
- KLHL24 (kelch like family member 24)
- FEM1B (fem-1 homolog B)
